# cel-miR-356

Organism: Caenorhabditis elegans
Source: TargetScan Worm 6.2
Method: predicted from conserved seed matches in 3' UTRs; 8mer sites are usually the strongest, then 7mer-m8 and 7mer-A1

Predicted targets with a conserved site (56):
- abts-3 (Bicarbonate transporter-like transmembrane domain-containing protein)
- acs-14 (4-coumarate--CoA ligase)
- C03H12.1 (PITH domain-containing protein;Thioredoxin domain-containing protein)
- C16A3.5 (NADH dehydrogenase)
- C29H12.2 (Sugar phosphate transporter domain-containing protein)
- C33F10.8 (Tyrosine-protein phosphatase domain-containing protein)
- ccb-1 (Guanylate kinase/L-type calcium channel beta subunit domain-containing protein)
- cdc-5L (Cell division cycle 5-like protein)
- ceh-32 (Homeobox protein ceh-32)
- chup-1 (Cholesterol uptake protein 1)
- coh-1 (Rad21/Rec8-like protein C-terminal eukaryotic domain-containing protein;Rad21_Rec8 domain-containing protein)
- del-2 (DEgenerin Like)
- dmsr-3 (G-protein coupled receptors family 1 profile domain-containing protein)
- dpy-4 (Nematode cuticle collagen N-terminal domain-containing protein)
- egl-36 (Potassium voltage-gated channel protein egl-36)
- F13D12.8 (Col_cuticle_N domain-containing protein)
- F29B9.11 (Cytochrome c oxidase polypeptide VIIc)
- F44D12.2 (DUF7622 domain-containing protein)
- flp-1 (SQPNFLRF-amide)
- flp-7 (TPMQRSSMVRF-amide 2)
- flwr-1 (Calcium channel flower)
- glc-4 (Glutamate-gated ChLoride channel)
- gsp-2 (Serine/threonine-protein phosphatase PP1-beta)
- ipp-5 (inositol-polyphosphate 5-phosphatase;putative type I inositol 1,4,5-trisphosphate 5-phosphatase)
- K09E9.1 (Major facilitator superfamily (MFS) profile domain-containing protein)
- klp-13 (Kinesin-like protein)
- klu-1 (C2H2-type domain-containing protein)
- lag-1 (Suppressor of hairless protein homolog)
- M60.7 (SOCS box domain-containing protein)
- marg-1 (pharyngeal MARGginal cell marker)
- nlp-53 (Neuropeptide-Like Protein)
- nlp-99 (Neuropeptide-Like Protein)
- npr-10 (G-protein coupled receptors family 1 profile domain-containing protein)
- npr-4 (G-protein coupled receptors family 1 profile domain-containing protein)
- nssp-16 (Neuropeptide-Like Protein)
- odr-3 (Guanine nucleotide-binding protein alpha-17 subunit)
- pab-2 (Polyadenylate-binding protein)
- plk-2 (Serine/threonine-protein kinase plk-2)
- pmp-3 (ATP-binding cassette sub-family D member 4)
- ptp-4A2 (TYR_PHOSPHATASE_2 domain-containing protein)
- pup-2 (PAP-associated domain-containing protein)
- ric-4 (Synaptosomal-associated protein)
- rps-15 (Small ribosomal subunit protein uS19)
- sax-7 (Fibronectin type-III domain-containing protein;Neuroglian)
- sbp-1 (Processed sterol regulatory element binding protein sbp-1)
- slrp-1 (RRM domain-containing protein)
- sup-26 (RRM domain-containing protein)
- syd-1 (Rho GTPase-activating protein syd-1)
- T23F2.5 (UPF0057 membrane protein T23F2.5)
- unc-15 (Paramyosin)
- unc-43 (Calcium/calmodulin-dependent protein kinase II association-domain domain-containing protein;Calcium/calmodulin-dependent protein kinase type II)
- Y32F6B.1 (Solute carrier organic anion transporter family member)
- Y53G8B.1 (maleylacetoacetate isomerase)
- Y57G11C.8 (Cyclin N-terminal domain-containing protein)
- Y73F4A.2 (DOMON domain-containing protein Y73F4A.2)
- ZK813.4 (PARP catalytic domain-containing protein)
